TPP2
Homo sapiens, Enrichr library BioPlex 2017

Set type: proteins that physically interact with the named protein or belong to its complex
Resource: http://bioplex.hms.harvard.edu/

Genes (14):
- ALOX5 (arachidonate 5-lipoxygenase)
- CARNMT1 (carnosine N-methyltransferase 1)
- CDH19 (cadherin 19)
- CHIA (chitinase acidic)
- CYP1A1 (cytochrome P450 family 1 subfamily A member 1)
- DENND2D (DENN domain containing 2D)
- DOK3 (docking protein 3)
- GTF2E2 (general transcription factor IIE subunit 2)
- KBTBD7 (kelch repeat and BTB domain containing 7)
- KLHL36 (kelch like family member 36)
- NAA40 (N-alpha-acetyltransferase 40, NatD catalytic subunit)
- PCDHGB4 (protocadherin gamma subfamily B, 4)
- RALB (RAS like proto-oncogene B)
- SNRNP27 (small nuclear ribonucleoprotein U4/U6.U5 subunit 27)
